DISEASES Text-mining Gene-Disease Association Evidence Scores
Organism: Homo sapiens
Source: Harmonizome
gene-disease co-occurrence scores from text-mining biomedical abstracts

## rh deficiency syndrome
OMIM mapping confirmed by DO. [SN]. (Human Disease Ontology, DOID_0050641)
Genes: RHAG, CD47, RHD, GYPA, RHCE

## chest wall lymphoma
A thoracic cancer that is located_in the chest wall. (Human Disease Ontology, DOID_6758)
Genes: SFTPD

## refractory hairy cell leukemia
A refractory hematologic cancer that is a mature B cell cancer that does not yield readily to treatment. (Human Disease Ontology, DOID_711)
Genes: CD22, IL2RA, CDA, CD52

## chronic intestinal vascular insufficiency
Genes: IMPA1, TNIP1, MED28, GPI, ATP12A, ATP4A

## anterior cerebral artery infarction
Genes: COPS2, PLAT

## olfactory groove meningioma
Genes: PGRMC1, MIB1, NF2, F7, CHGA

## cork-handlers' disease
Genes: CD4, CD79A

## precursor t-lymphoblastic lymphoma/leukemia
Genes: IRF6, CD79A

## fourth cranial nerve palsy
Genes: PRL

## basilar artery insufficiency
Genes: CETP, CALCA, PLAT

## apical myocardial infarction
Genes: SRI, PTPA, AKT1, BCL2L1, STAT3, PLAT

## von economo's disease
Genes: ANO7L1, HCRT, ACTB, ACTG1, CP, B2M

## clear cell cystadenofibroma
Genes: CALB2, TP53

## granular cell carcinoma
A carcinoma that derives_from epithelial cells, with polygonal accumulation of secondary lysosomes in the cytoplasm. (Human Disease Ontology, DOID_4903)
Genes: TMEM11, CD44

## morpheaform basal cell carcinoma
Genes: KRT17, DAND5, PHLDA1, KRT15, KRT20

## vaginal yolk sac tumor
Genes: AFP

## optic nerve sheath meningioma
Genes: SCRT1, NF2, ACE, PTGDS

## synchronous multifocal osteogenic sarcoma
Genes: MOGS

## vulvar benign neoplasm
Genes: PLAG1, CALD1, PGR, ESR1

## thymus large cell carcinoma
Genes: CD5

## primary cerebellar degeneration
Genes: CD4

## chronic inflammatory demyelinating polyneuritis
Genes: STYK1, BDKRB1, PRF1, FASLG, TNF

## spinal canal intradural extramedullary neoplasm
Genes: EGFR

## her2-receptor positive breast cancer
Genes: ERBB2

## chronic follicular conjunctivitis
Genes: IL1A, IL1B, CD79A, MMP9

## pyriform sinus cancer
Genes: JUN

## gastrin secretion abnormality
Genes: GAST

## urethral benign neoplasm
Genes: ACP3

## tyrosinemia type iii
A tyrosinemia that has_material_basis_in deficiency of 4-hydroxyphenylpyruvate dioxygenase disrupting the break down of tyrosine. (Human Disease Ontology, DOID_0050727)
Genes: HPD, EN1, FAH, TAT

## refractory hematologic cancer
A hematologic cancer that is located_in the blood or bone marrow that doesn't respond to treatment. (Human Disease Ontology, DOID_712)
Genes: CD22, IL2RA, CDA, CD52

